Organism: Mus musculus
Source: MSigDB 2026.2.Mm, GO biological process

Members (58):
Sult2a2 Sult2a3 Cyp7b1 Acox2 Pex2 Amacr Slc27a2 Ugt2a1 Fgfr4 Abcc2 Ces1g Sult2a6 Slc27a5 Errfi1 Sult2a8 Nr1d1 Prox1 Cyp8b1 Ugt2a2 Akr1d1 Cyp7a1 Ces1a Acaa1b Ces1f Fgf15
Sult2a7 Stard4 Sirt1 Cyp39a1 Nr1h3 Slco1a1 Hnf1a Baat Arv1 Scp2 Nr5a2 Fabp1 Acaa1a Atp8b1 Sult2a4 Fabp6 Sult2a1 Slco1a6 Hsd17b10 Gba2 Nr1h4 Acnat2 Cyp27a1 Abcd3 Ces1e
Star Malrd1 Abcb11 Acnat1 Sult2a5 Lep Npc1 Ugt2a3

Set: GOBP_BILE_ACID_METABOLIC_PROCESS
bile acid metabolic process
Exact source: GO:0008206
